Transcription factor: REPIN1 (replication initiator 1)
Species: Homo sapiens
Database: TransmiR v3, literature

Repressed microRNAs (3):
- hsa-mir-15a: feedback loop; PMID 24285725
- hsa-mir-22: DLD-1, ChIP; PMID 35624466
- hsa-mir-16-1: feedback loop; PMID 24285725
